Organism: Rattus norvegicus
Source: Rat Genome Database disease ontology annotations
Evidence codes: ISO sequence orthology

Genes annotated directly (4):
- Agpat2 (1-acylglycerol-3-phosphate O-acyltransferase 2): ISO from CTD; ISO PMID:19187773; ISO from ClinVar PMID:19226263
- Bscl2 (BSCL2 lipid droplet biogenesis associated, seipin): ISO from CTD
- Cavin1 (caveolae associated protein 1): ISO from ClinVar
- Nbas (NBAS subunit of NRZ tethering complex): ISO from ClinVar PMID:25741868

Further genes annotated to more specific terms (5):
- Actl6b (actin-like 6B)
- Cav1 (caveolin 1)
- Pcyt1a (phosphate cytidylyltransferase 1A, choline)
- Pparg (peroxisome proliferator-activated receptor gamma)
- Supt7l (SPT7 like, STAGA complex subunit gamma)

Disease: congenital generalized lipodystrophy
A lipodystrophy that is characterized by extreme scarcity of subcutaneous fat, muscular hypertrophy, fatty liver, hypertriglyceremia and metabolic complications including insulin resistance.
Identifier: DOID:0050585
Synonyms: Berardinelli Seip congenital lipodystrophy; Berardinelli Seip syndrome; Berardinelli syndrome; Brunzell syndrome; Brunzell syndrome (with bone cysts); congenital generalized lipodystrophies
Parent terms: is a autosomal recessive disease; is a physical disorder; is a complete generalized lipodystrophy
Child terms with annotated genes: congenital generalized lipodystrophy type 1 (1); congenital generalized lipodystrophy type 2 (3); congenital generalized lipodystrophy type 3 (1); congenital generalized lipodystrophy type 4 (1); Congenital Generalized Lipodystrophy Type 5 (1); FISCHER-ZIRNSAK PROGEROID SYNDROME (1)
